acetoacetate-CoA ligase activity
Homo sapiens, Gene Ontology annotations

Catalysis of the reaction: acetoacetate + ATP + CoA = acetoacetyl-CoA + AMP + diphosphate + H+.

Identifier: GO:0030729
Synonyms: acetoacetyl-CoA synthetase activity
Parent terms: is a CoA-ligase activity
Aspect: molecular function
Evidence codes: IBA biological aspect of ancestor; IEA electronic annotation; ISS sequence or structural similarity; TAS traceable author statement

Genes annotated directly (1):
- AACS (acetoacetyl-CoA synthetase): enables, TAS; IEA; ISS; IBA
